GO term: transcription elongation factor activity
Species: Aspergillus nidulans FGSC A4
Database: Gene Ontology annotations
Description: A molecular function that stimulates the elongation properties of the RNA polymerase during the elongation phase of transcription. A subclass of transcription elongation factors enable the transition from transcription initiation to elongation, while another class rescue stalled RNA polymerases.
Identifier: GO:0003711
Parent terms: is a transcription regulator activity
Aspect: molecular function
Evidence codes: IBA biological aspect of ancestor

Genes annotated directly (1):
- ANIA_04861 (transcription elongation factor DST1): enables, IBA
